ZSWIM3
Homo sapiens, miEAA, miRTarBase mature

microRNAs (3):
hsa-miR-215-5p, hsa-miR-17-5p, hsa-miR-192-5p
